Organism: Mus musculus
Source: MSigDB 2026.2.Mm, GO biological process

Members (98):
Bak1, Nfatc4, Nscme3l, N4bp1, Casp9, Timp1, Crip1, Nlrp1a, Mettl3, Stk11, Bax, Nlrp1b, Dsg1a, Sde2, Map2k6, Ddb1, Nsmce3, Mapk14, Xpa, Sirt1, Trp53, Pold1, Hyal3, Smpd1, Parp1,
Usp28, E2f4, Aqp1, Ddb2, Map2k3, Mdm2, Pold3, Xpc, Npm1, Pbk, Ino80, Rhbdd1, Eif2s1, Actr5, Hyal1, Poli, Mmp2, Cul4b, Rbx1, Polh, Tmem161a, Aurkb, Ruvbl2, Trex1, Triap1,
Dsg1b, Atr, Rnf168, Nedd4, Ei24, Mmp1b, Zbtb1, Opn1sw, Mc1r, Ddias, Rhno1, Ptprk, Ercc1, Dhx36, Opn5, Mapk9, Fbxw7, Opn3, Mme, Mmp3, Eif2ak4, Mapk13, Cers1, Mmp9, Prkcd,
Noc2l, Pcna, H2ac25, Crebbp, Kdm1a, Yy1, Cdkn1a, Cops9, Pik3r1, Trp53inp1, Ep300, Dsg1c, Cul4a, Bmf, Rbl2, Mfap4, Pierce1, Map3k20, Hyal2, Ppid, Polk, Ercc4, Mapk11

Gene set: GOBP_CELLULAR_RESPONSE_TO_UV
cellular response to UV
Exact source: GO:0034644
